# COMPOUND 29 [PMID: 36356320]

Organism: Homo sapiens
Source: DGIdb

Targets (4):
- FGFR3 (fibroblast growth factor receptor 3): inhibitor; GuideToPharmacology
- FGFR1 (fibroblast growth factor receptor 1): inhibitor; GuideToPharmacology
- FGFR2 (fibroblast growth factor receptor 2): inhibitor; GuideToPharmacology
- FGFR4 (fibroblast growth factor receptor 4): inhibitor; GuideToPharmacology
